Organism: Saccharomyces cerevisiae S288C
Source: Gene Ontology annotations
Aspect: cellular component
Evidence codes: IPI physical interaction

Genes annotated directly (2):
- MSH5 (MutS family protein MSH5): part of, IPI PMID:9374523
- MSH4 (MutS family protein MSH4): part of, IPI PMID:9374523

Further genes annotated to more specific terms (3):
- NEJ1 (Nej1p)
- DNL4 (DNA ligase (ATP) DNL4)
- LIF1 (Lif1p)

GO term: DNA repair complex
A protein complex involved in DNA repair processes including direct reversal, base excision repair, nucleotide excision repair, photoreactivation, bypass, double-strand break repair pathway, and mismatch repair pathway.
Identifier: GO:1990391
Synonyms: DNA damage repair complex
Parent terms: is a catalytic complex
Child terms with annotated genes: nonhomologous end joining complex (3)
